Relations of Homo sapiens TMEM109 in curated interaction databases, through Pathway Commons

TMEM109 interacts with ADIPOR2 (BioGRID) [PMID 35993436]; APP (IntAct/BioGRID) [PMID 25959826]; AQP2 (IntAct/BioGRID) [PMID 32296183]; AQP9 (IntAct/BioGRID) [PMID 32296183]; ATL3 (IntAct/BioGRID) [PMID 26496610]; ATP2A1 (BioGRID) [PMID 34079125]; AURKA (BioGRID) [PMID 32989298]; B3GAT1 (BioGRID) [PMID 34079125]; BCAP31 (BioGRID) [PMID 34079125]; CCDC47 (BioGRID) [PMID 35271311]; CCNF (BioGRID) [PMID 33729478]; CCRL2 (BioGRID) [PMID 26186194]; CD81 (IntAct) [PMID 32900848]; CDC42 (BioGRID) [PMID 31871319]; CREB3 (IntAct) [PMID 31515488]; CRYAB (BioGRID) [PMID 23542032]; CUL4B (BioGRID) [PMID 28225217]; CYB5R3 (BioGRID) [PMID 31536960]; DERL1 (BioGRID) [PMID 34079125]; DISC1 (IntAct/BioGRID) [PMID 29961565]; DOT1L (BioGRID) [PMID 35850772]; EMD (BioGRID) [PMID 34079125]; ERGIC3 (IntAct/BioGRID) [PMID 32296183]; ESR2 (BioGRID) [PMID 29509190]; EZH2 (BioGRID) [PMID 36517590].
TMEM109 interacts with FAP (BioGRID) [PMID 26209915]; FAS (BioGRID) [PMID 34917906]; FGFR1 (BioGRID) [PMID 18022941]; GDE1 (BioGRID) [PMID 26186194]; GJD3 (BioGRID) [PMID 34079125]; GOLM1 (IntAct/BioGRID) [PMID 32296183]; GOLT1B (IntAct/BioGRID) [PMID 26496610]; GPX8 (IntAct/BioGRID) [PMID 32296183]; H4C1 (BioGRID) [PMID 30804502]; H4C11 (BioGRID) [PMID 30804502]; H4C12 (BioGRID) [PMID 30804502]; H4C13 (BioGRID) [PMID 30804502]; H4C14 (BioGRID) [PMID 30804502]; H4C15 (BioGRID) [PMID 30804502]; H4C16 (BioGRID) [PMID 30804502]; H4C2 (BioGRID) [PMID 30804502]; H4C3 (BioGRID) [PMID 30804502]; H4C4 (BioGRID) [PMID 30804502]; H4C5 (BioGRID) [PMID 30804502]; H4C6 (BioGRID) [PMID 30804502]; H4C8 (BioGRID) [PMID 30804502]; H4C9 (BioGRID) [PMID 30804502]; HSD17B11 (BioGRID) [PMID 34079125]; HSD17B2 (BioGRID) [PMID 33961781]; HSD3B7 (BioGRID) [PMID 34079125].
TMEM109 interacts with HSPA1A (BioGRID) [PMID 32687490]; HSPA1B (BioGRID) [PMID 32687490]; HSPA7 (BioGRID) [PMID 32687490]; IFITM3 (BioGRID) [PMID 34709727]; IMMP2L (IntAct/BioGRID) [PMID 31617661]; JUN (IntAct) [PMID 25609649]; KISS1R (IntAct) [PMID 18772143]; KRAS (IntAct/BioGRID) [PMID 30194290]; LAMP3 (BioGRID) [PMID 34079125]; LATS1 (BioGRID) [PMID 35941108]; LMBR1L (BioGRID) [PMID 31073040]; LMNA (BioGRID) [PMID 24623722, 32344865]; LMNB1 (BioGRID) [PMID 34079125]; LNPK (BioGRID) [PMID 34079125]; MARCKS (BioGRID) [PMID 34079125]; MCM2 (BioGRID) [PMID 25963833]; MEN1 (BioGRID) [PMID 35850772]; METTL14 (BioGRID) [PMID 36597993]; MGST1 (BioGRID) [PMID 31536960]; MGST3 (IntAct/BioGRID) [PMID 32296183]; MMGT1 (IntAct/BioGRID) [PMID 26496610]; MTIF3 (IntAct/BioGRID) [PMID 32296183]; NIPAL1 (BioGRID) [PMID 33961781]; NRAS (IntAct/BioGRID) [PMID 30194290]; PDZK1IP1 (IntAct/BioGRID) [PMID 32296183].
TMEM109 interacts with PGRMC2 (IntAct/BioGRID) [PMID 30021884]; PHB1 (BioGRID) [PMID 27025967]; PLEKHA4 (BioGRID) [PMID 31091453]; RAB2A (IntAct/BioGRID) [PMID 26496610]; RAB5C (BioGRID) [PMID 34079125]; RAC1 (BioGRID) [PMID 31871319]; RAC2 (BioGRID) [PMID 31871319]; RHOA (BioGRID) [PMID 31871319]; RHOC (BioGRID) [PMID 31871319]; RHOD (BioGRID) [PMID 31871319]; RHOG (BioGRID) [PMID 31871319]; RIPK4 (IntAct/BioGRID) [PMID 32707033]; RNF170 (IntAct/BioGRID) [PMID 32296183]; RNF4 (BioGRID) [PMID 29180619]; RPN1 (BioGRID) [PMID 32788342, 34079125]; RPN2 (BioGRID) [PMID 34079125]; SAR1A (IntAct/BioGRID) [PMID 32296183]; SDHA (IntAct/BioGRID) [PMID 29128334]; SEC61B (BioGRID) [PMID 34079125]; SEC62 (BioGRID) [PMID 34079125]; SH3GLB1 (IntAct) [PMID 20562859]; SLC18A2 (IntAct/BioGRID) [PMID 32296183]; SOX2 (BioGRID) [PMID 34732716]; SPINT1 (IntAct/BioGRID) [PMID 32296183]; SSR1 (BioGRID) [PMID 34079125].
TMEM109 interacts with ST7 (BioGRID) [PMID 29395067]; STOM (IntAct/BioGRID) [PMID 32296183]; SYVN1 (BioGRID) [PMID 31056421]; TCTN2 (IntAct/BioGRID) [PMID 26638075]; TCTN3 (IntAct/BioGRID) [PMID 26638075]; TFCP2 (BioGRID) [PMID 31501420]; TGOLN2 (BioGRID) [PMID 35696571]; TMEM106B (BioGRID) [PMID 33545068]; TMEM216 (IntAct/BioGRID) [PMID 26638075]; TMEM238L (IntAct) [PMID 33112233]; TMEM43 (BioGRID) [PMID 33961781]; TMEM52B (IntAct/BioGRID) [PMID 32296183]; TMEM63B (IntAct/BioGRID) [PMID 26496610]; TMEM80 (IntAct/BioGRID) [PMID 32296183]; TMT1A (BioGRID) [PMID 34079125]; TOMM40 (BioGRID) [PMID 31536960]; TOMM5 (BioGRID) [PMID 31536960]; TRAF6 (IntAct) [PMID 17353931]; TRIM25 (BioGRID) [PMID 29117863]; TRIM67 (BioGRID) [PMID 36215168]; UNC93B1 (IntAct/BioGRID) [PMID 30833792]; VDAC3 (BioGRID) [PMID 31536960]; YAP1 (BioGRID) [PMID 31501420].